clathrin adaptor complex
Homo sapiens, Harmonizome dataset COMPARTMENTS Text-mining Protein Localization Evidence Scores

A membrane coat adaptor complex that links clathrin to a membrane. (Gene Ontology, GO_0030131)

Set type: cellular component
Association: protein-cellular component associations from automated text-mining of biomedical literature
Measurement: association by text-mining

Genes (237):
MYO1G AKAP13 ARHGAP45 HAS1 KRT38 AP1M2 HLA-A AP2M1 KRT37 SNAP91 STON2 KRT36 AP2B1 ADORA3 DNAJC6 ARHGAP23 AP1M1 HLA-C EPS15 ARHGAP20 ARHGAP25 ARHGAP12 ARHGAP19 UGT2B17 ARHGAP22
SUPT20H ARHGAP9 EPN1 ATP6AP1 SRGAP1 ARHGAP6 ARHGAP26 TF GMIP A2M CORO7 MGAM HIP1 RCAN1 GSTM1 TGOLN2 NAV2 CHN1 ST8SIA5 ARHGAP27 STON1 ABCA7 AP1G1 ARF1 GAK
SRGAP3 ARHGAP15 ARHGAP24 ARHGAP17 IGLV1-50 ARHGAP5 RHOU TFAP2A DHX9 AAK1 SGIP1 ARHGAP4 HAL HSPA8 PIK3R1 PIK3R2 PIP4K2A MAFG AP1S2 HBA1 AMPH HBA2 CD4 AP1B1 CST3
ARHGAP10 MIDN STARD8 CHN2 TFRC PGRMC1 TRAC DAB2 ARHGAP21 SYNJ1 ABCB11 FCHO1 ARF6 RAB4B SYT1 LDLRAP1 DHX36 GSTA2 FURIN SLC9B2 CSTA RACGAP1 ST8SIA6 ADRA1B CERS2
RABEP1 KRT32 SCNN1G KRT35 NECAP1 KIF13A TRAPPC2 GLB1 GSTA3 GSTA4 HSPA4 GSTA1 PDGFB TXNDC17 CDKN2A CLINT1 AP2S1 ARHGAP18 NBPF10 SIGLEC7 LY9 M6PR RAP2B DDX56 PRB3
SAR1A ARF3 IGHV4-39 RAB1B ERVW-1 PDCD6IP UTY AP1AR ADORA2B MAFF SPAM1 RAB8A SYNRG ARFRP1 GCM2 TSPAN7 ST8SIA4 ULBP2 HLA-B KRT75 RD3 SLC6A4 HPCA BOLL BCL2A1
ADRB2 MAF HYAL1 EGFR SLC2A8 NTS ARRB1 SOS1 KRT31 HPS4 STX6 DDX1 CTSH PIP5K1C SLC2A12 NTSR1 KIR2DL2 PIGR FZD6 CDK20 NBPF8 ITSN1 DVL2 ALB BST2
PPAN CD207 PER2 PCLO TECR NEUROG1 GADD45A GSAP CASK RTN1 ARHGAP1 HLA-DQB1 MAFB IGHV3-30 CTSB ST8SIA2 TFIP11 IL2 IL2RA RAB38 C19orf48P CD80 RPS13 ITGA2 CABIN1
SPINT1 KRT83 NDN HLA-DRB1 CAT GLA DRD3 OSGEP DRD4 CYP1A2 ARF5 ARF4 HPD GGA3 CTSL GP2 NT5C1A DDIT3 KCNJ4 GCDH PICALM TARP FYB1 IL4R CD19
HIP1R SLPI PER3 FIG4 SH2D1A PCSK6 MSMB C4A HCFC1 SORL1 AMPD2 KCNJ3
